Organism: Homo sapiens
Source: TFLink, small- and large-scale evidence (part 1 of 3)

Targets (8601):
AAAS, AADACL4, AAGAB, AAMDC, AAR2, AARS1, AARS2, AARSD1, AASDH, AATF, ABCA2, ABCA3, ABCA5, ABCA7, ABCB10, ABCB6, ABCB7, ABCB8, ABCB9, ABCC1, ABCC10, ABCC4, ABCC5, ABCD1, ABCD2,
ABCD3, ABCD4, ABCE1, ABCF1, ABCF2, ABCF3, ABCG4, ABHD1, ABHD10, ABHD11, ABHD14A, ABHD14A-ACY1, ABHD14B, ABHD15, ABHD16A, ABHD16B, ABHD17A, ABHD17B, ABHD18, ABHD2, ABHD3, ABHD4, ABHD5, ABHD6, ABI1,
ABI2, ABITRAM, ABL1, ABL2, ABLIM2, ABLIM3, ABRACL, ABRAXAS2, ABT1, ABTB1, ACAA1, ACAA2, ACAD10, ACAD11, ACAD9, ACADM, ACADS, ACADSB, ACADVL, ACAP3, ACBD3, ACBD4, ACBD5, ACBD6, ACBD7,
ACCS, ACE, ACER3, ACKR2, ACLY, ACOT11, ACOT13, ACOT8, ACOX1, ACOX3, ACP1, ACP2, ACP5, ACP6, ACSF2, ACSF3, ACSL1, ACSL3, ACSL6, ACSS2, ACTG1, ACTL10, ACTL6A, ACTL8, ACTMAP,
ACTN1, ACTN2, ACTN3, ACTR1B, ACTR2, ACTR3, ACTR3B, ACTR3C, ACTR5, ACTRT3, ACVR1B, ACVR2B, ACVRL1, ACY1, ACYP1, ACYP2, ADAM15, ADAM17, ADAM30, ADAM8, ADAM9, ADAMTS10, ADAMTS14, ADAMTS15, ADAMTS3,
ADAMTS4, ADAMTS7, ADAMTS9, ADAMTSL4, ADAMTSL5, ADAP1, ADAP2, ADAR, ADARB1, ADAT1, ADAT2, ADAT3, ADCK1, ADCK2, ADCK5, ADCY10, ADCY7, ADCY9, ADCYAP1, ADD1, ADD3, ADGRA1, ADGRA2, ADGRB1, ADGRB2,
ADGRB3, ADGRD1, ADGRG1, ADGRG3, ADGRV1, ADHFE1, ADI1, ADIPOR1, ADIRF, ADK, ADM, ADNP, ADNP2, ADO, ADORA2A, ADORA2B, ADORA3, ADPRM, ADPRS, ADRA2B, ADRM1, ADSS1, ADSS2, AFDN, AFF1,
AFF4, AFG1L, AFG2A, AFG2B, AFMID, AFTPH, AGA, AGAP1, AGAP3, AGBL2, AGBL3, AGBL5, AGER, AGFG2, AGGF1, AGK, AGL, AGO2, AGO4, AGPAT1, AGPAT3, AGPAT5, AGPS, AGTRAP, AHCTF1,
AHCY, AHCYL1, AHCYL2, AHDC1, AHI1, AHRR, AHSA1, AHSA2P, AIDA, AIF1L, AIFM1, AIFM3, AIG1, AIMP1, AIMP2, AIP, AIRIM, AJUBA, AK1, AK4, AK6, AK9, AKAP1, AKAP10, AKAP11,
AKAP19, AKAP8, AKAP8L, AKAP9, AKIP1, AKIRIN1, AKIRIN2, AKNA, AKR1A1, AKR1D1, AKR7A2, AKT1, AKT2, AKTIP, ALAD, ALAS1, ALDH16A1, ALDH1A2, ALDH1B1, ALDH2, ALDH3B1, ALDH4A1, ALDH5A1, ALDH6A1, ALDH9A1,
ALDOA, ALDOC, ALG1, ALG11, ALG14, ALG2, ALG3, ALG5, ALG6, ALG8, ALKBH1, ALKBH2, ALKBH3, ALKBH4, ALKBH5, ALKBH7, ALKBH8, ALLC, ALMS1, ALOX12, ALOX12B, ALOX5, ALOXE3, ALS2CL, ALX4,
AMBN, AMBRA1, AMD1, AMDHD1, AMHR2, AMIGO2, AMN1, AMPD3, ANAPC10, ANAPC15, ANAPC16, ANAPC2, ANAPC4, ANAPC5, ANAPC7, ANG, ANGEL2, ANGPT1, ANGPTL6, ANKHD1, ANKHD1-EIF4EBP3, ANKIB1, ANKMY1, ANKRA2, ANKRD12,
ANKRD13A, ANKRD13B, ANKRD13C, ANKRD13C-DT, ANKRD13D, ANKRD17, ANKRD2, ANKRD23, ANKRD24, ANKRD26, ANKRD27, ANKRD33, ANKRD34A, ANKRD37, ANKRD39, ANKRD40, ANKRD42, ANKRD45, ANKRD50, ANKRD52, ANKRD54, ANKRD62, ANKRD63, ANKRD65, ANKS1A,
ANKS6, ANKZF1, ANLN, ANO10, ANO6, ANO8, ANP32A, ANP32B, ANP32E, ANPEP, ANTKMT, ANTXR1, ANTXR2, ANXA1, ANXA11, ANXA2R, ANXA4, ANXA5, ANXA6, ANXA7, ANXA9, AOC1, AOPEP, AP1G1, AP1G2,
AP1M1, AP1S2, AP1S3, AP2A1, AP2A2, AP2B1, AP2S1, AP3B1, AP3B2, AP3D1, AP3M1, AP3M2, AP3S2, AP4B1, AP4E1, AP4M1, AP5B1, AP5M1, AP5S1, APAF1, APBA1, APBA3, APBB1, APBB3, APC,
APC2, APEH, APEX1, APEX2, API5, APLNR, APMAP, APOA4, APOBEC3H, APOBR, APOC2, APOE, APOLD1, APOM, APOO, APPBP2, APPL1, APPL2, APRT, APTX, AQP11, AQP3, AQP8, AQR, ARAF,
ARAP1, ARAP3, ARB2A, AREG, ARF1, ARF3, ARF4, ARF5, ARF6, ARFGAP2, ARFGEF2, ARFIP1, ARFIP2, ARFRP1, ARG2, ARHGAP1, ARHGAP12, ARHGAP21, ARHGAP22, ARHGAP27, ARHGAP31, ARHGAP4, ARHGAP40, ARHGAP45, ARHGAP5,
ARHGAP9, ARHGDIA, ARHGDIG, ARHGEF1, ARHGEF10, ARHGEF11, ARHGEF12, ARHGEF16, ARHGEF19, ARHGEF37, ARID1A, ARID1B, ARID2, ARID3A, ARID3B, ARID4A, ARID4B, ARID5A, ARID5B, ARIH1, ARK2C, ARK2N, ARL1, ARL10, ARL13B,
ARL14EP, ARL15, ARL16, ARL2, ARL2-SNX15, ARL2BP, ARL3, ARL4A, ARL4D, ARL5A, ARL5B, ARL6, ARL6IP1, ARL6IP4, ARL6IP6, ARL8A, ARL8B, ARMC10, ARMC2, ARMC5, ARMC7, ARMC8, ARMC9, ARMCX5, ARMH1,
ARMH3, ARMH4, ARPC1A, ARPC1B, ARPC2, ARPC3, ARPC4, ARPC4-TTLL3, ARPC5, ARPC5L, ARPP19, ARRB1, ARRDC1, ARRDC2, ARRDC3, ARRDC4, ARSH, ARSK, ART1, ART5, ARV1, ARVCF, ASAH1, ASAP3, ASB1,
ASB13, ASB3, ASB6, ASB7, ASB8, ASCC1, ASCC3, ASF1B, ASH1L, ASH2L, ASIC1, ASIC4, ASL, ASMTL, ASNS, ASPG, ASPH, ASPHD1, ASPHD2, ASPSCR1, ASTN2, ASXL1, ASXL2, ATAD2, ATAD2B,
ATAD3A, ATAD3B, ATF2, ATF3, ATF4, ATF5, ATF6, ATF6B, ATF7, ATF7-NPFF, ATF7IP2, ATG10, ATG101, ATG12, ATG13, ATG14, ATG16L2, ATG4B, ATG4C, ATG5, ATG9B, ATL2, ATL3, ATM, ATMIN,
ATN1, ATOSA, ATOX1, ATP10B, ATP10D, ATP11A, ATP11B, ATP13A1, ATP13A2, ATP13A4, ATP1A1, ATP23, ATP2A1, ATP2A2, ATP2A3, ATP2B1, ATP2B4, ATP2C1, ATP5F1A, ATP5F1B, ATP5F1C, ATP5F1D, ATP5F1E, ATP5IF1, ATP5MC2,
ATP5ME, ATP5MF, ATP5MF-PTCD1, ATP5MJ, ATP5MK, ATP5PD, ATP5PF, ATP5PO, ATP6AP1, ATP6AP2, ATP6V0A1, ATP6V0A2, ATP6V0B, ATP6V0C, ATP6V0D1, ATP6V0E1, ATP6V0E2, ATP6V1A, ATP6V1B2, ATP6V1C1, ATP6V1D, ATP6V1F, ATP6V1G1, ATP6V1G2, ATP6V1G2-DDX39B,
ATP6V1H, ATP8A1, ATP8B2, ATP8B3, ATP8B4, ATP9B, ATPAF1, ATPAF2, ATPSCKMT, ATR, ATRAID, ATRN, ATRX, ATXN1L, ATXN2, ATXN2L, ATXN7L1, AUNIP, AUP1, AURKA, AURKAIP1, AURKB, AURKC, AVIL, AVL9,
AVP, AVPI1, AWAT1, AXDND1, AXIN1, AXL, AZI2, AZIN1, AZU1, B2M, B3GALNT2, B3GALT4, B3GALT6, B3GAT3, B3GNT2, B3GNT3, B3GNT5, B4GALNT1, B4GALNT4, B4GALT1, B4GALT2, B4GALT3, B4GALT7, B4GAT1, B9D2,
BABAM1, BABAM2, BACH2, BAD, BAG3, BAG4, BAG6, BAHCC1, BAHD1, BAIAP2L1, BAIAP2L2, BAIAP3, BANF1, BANP, BAP1, BAP18, BARHL1, BATF, BATF2, BAX, BAZ1B, BBC3, BBIP1, BBLN, BBOF1,
BBS1, BBS10, BBS2, BBS4, BBS5, BBS9, BCAM, BCAP29, BCAP31, BCAR3, BCAS3, BCAS4, BCAT1, BCAT2, BCDIN3D, BCKDHA, BCKDK, BCL10, BCL11A, BCL2L1, BCL2L12, BCL3, BCL6, BCL7B, BCL7C,
BCLAF1, BCOR, BCR, BDH1, BDP1, BECN1, BEGAIN, BEND3, BEND7, BEST1, BET1, BET1L, BFAR, BHLHE40, BICD1, BICD2, BICDL1, BICDL2, BICRA, BIN2, BIN3, BIRC2, BIRC3, BIRC5, BIRC7,
BIVM, BIVM-ERCC5, BKGD, BLCAP, BLM, BLMH, BLOC1S1, BLOC1S2, BLOC1S3, BLOC1S4, BLOC1S5, BLOC1S5-TXNDC5, BLOC1S6, BLTP2, BLTP3A, BLVRA, BLVRB, BLZF1, BMF, BMP1, BMP2K, BMP6, BMP8B, BMPR2, BMS1,
BNIP1, BNIP3L, BOD1, BOD1L1, BOD1L2, BOLA1, BOLA3, BOP1, BORA, BORCS5, BORCS6, BORCS7, BORCS7-ASMT, BORCS8, BPGM, BRAF, BRAP, BRAT1, BRCA1, BRCA2, BRD2, BRD3, BRD8, BRD9, BRF1,
BRF2, BRI3, BRICD5, BRIX1, BRK1, BRMS1L, BROX, BRPF1, BRPF3, BRSK1, BRWD1, BSCL2, BSDC1, BSND, BSPRY, BST2, BTBD1, BTBD10, BTBD19, BTBD2, BTBD8, BTBD9, BTD, BTF3, BTF3L4,
BTG1, BTG2, BTG3, BTK, BTN3A1, BTN3A2, BTNL8, BTNL9, BTRC, BUB1B, BUD13, BUD23, BUD31, BYSL, BZW2, C10orf105, C10orf71, C11orf21, C11orf24, C11orf65, C11orf68, C11orf71, C11orf96, C11orf98, C12orf43,
C12orf60, C12orf76, C14orf93, C15orf40, C15orf61, C16orf86, C16orf95, C17orf75, C17orf78, C18orf21, C18orf32, C18orf54, C19orf12, C19orf25, C19orf33, C19orf38, C19orf44, C19orf47, C19orf48P, C19orf53, C19orf84, C19orf85, C1GALT1C1, C1orf116, C1orf141,
C1orf159, C1orf174, C1orf198, C1orf216, C1orf226, C1orf232, C1orf35, C1orf50, C1orf53, C1orf74, C1QL4, C1QTNF2, C1QTNF6, C2, C20orf202, C20orf203, C21orf58, C22orf23, C22orf39, C22orf46P, C2CD2, C2CD2L, C2CD3, C2CD5, C2orf69,
C2orf76, C2orf81, C2orf92, C3, C3AR1, C3orf18, C3orf38, C3orf80, C3orf86P, C4A, C4orf33, C4orf36, C4orf46, C5AR2, C5orf15, C5orf22, C5orf24, C5orf34, C5orf63, C6orf120, C6orf52, C6orf62, C6orf89, C7orf25, C8G,
C8orf33, C8orf44, C8orf74, C8orf82, C8orf88, C9orf40, C9orf43, C9orf50, C9orf78, C9orf85, CA11, CA14, CA8, CAAP1, CAB39, CABIN1, CABLES2, CACNA1F, CACNA1H, CACNA2D4, CACNB1, CACNB4, CACNG3, CACTIN, CACUL1,
CACYBP, CADM4, CAGE1, CALCOCO1, CALM1, CALM2, CALM3, CALML5, CALR, CALR3, CALU, CAMK2G, CAMK2N1, CAMKK1, CAMKMT, CAMLG, CAMSAP1, CAMSAP2, CAMTA1, CAMTA2, CAND1, CAND2, CANT1, CANX, CAP1,
CAPG, CAPN10, CAPN11, CAPN15, CAPN5, CAPN7, CAPNS1, CAPRIN1, CAPRIN2, CAPS2, CAPZA1, CAPZB, CARD14, CARD8, CARF, CARHSP1, CARINH, CARMIL1, CARMIL2, CARMIL3, CARNMT1, CARS1, CARS2, CASC3, CASKIN2,
CASP10, CASP2, CASP3, CASP7, CASP8, CASP9, CASS4, CAST, CAT, CATSPER4, CATSPERD, CATSPERE, CATSPERQ, CAVIN1, CAVIN2, CAVIN3, CBARP, CBFA2T3, CBFB, CBLIF, CBLL1, CBLN3, CBR1, CBX2, CBX3,
CBX4, CBX5, CBX6, CBX7, CBX8, CBY1, CC2D1A, CC2D2B, CCAR1, CCAR2, CCDC102A, CCDC106, CCDC107, CCDC116, CCDC117, CCDC124, CCDC125, CCDC126, CCDC127, CCDC134, CCDC136, CCDC137, CCDC138, CCDC142, CCDC146,
CCDC15, CCDC150, CCDC157, CCDC159, CCDC163, CCDC167, CCDC171, CCDC174, CCDC175, CCDC18, CCDC186, CCDC187, CCDC188, CCDC191, CCDC192, CCDC22, CCDC24, CCDC25, CCDC27, CCDC28A, CCDC28A-AS1, CCDC28B, CCDC3, CCDC32, CCDC33,
CCDC34, CCDC38, CCDC40, CCDC42, CCDC43, CCDC47, CCDC50, CCDC51, CCDC57, CCDC59, CCDC6, CCDC63, CCDC66, CCDC7, CCDC71, CCDC71L, CCDC77, CCDC78, CCDC8, CCDC82, CCDC83, CCDC85B, CCDC85C, CCDC86, CCDC88A,
CCDC88C, CCDC9, CCDC90B, CCDC91, CCDC97, CCDC9B, CCL15, CCL15-CCL14, CCL27, CCM2, CCN1, CCN5, CCN6, CCNB1, CCNB2, CCNC, CCND1, CCND2, CCND3, CCNE1, CCNF, CCNG2, CCNH, CCNI, CCNJ,
CCNJL, CCNL1, CCNL2, CCNO, CCNT1, CCNT2, CCNYL1, CCPG1, CCRL2, CCS, CCSAP, CCSER2, CCT2, CCT4, CCT5, CCT7, CCT8, CD109, CD14, CD151, CD164, CD22, CD226, CD274, CD276,
CD2AP, CD2BP2, CD300A, CD300LG, CD320, CD3D, CD3G, CD44, CD47, CD52, CD55, CD58, CD59, CD6, CD68, CD70, CD72, CD79A, CD80, CD82, CD84, CD8A, CD9, CD99L2, CDA,
CDADC1, CDC123, CDC16, CDC20, CDC23, CDC25A, CDC25B, CDC25C, CDC26, CDC27, CDC34, CDC37, CDC37L1, CDC40, CDC42, CDC42BPA, CDC42BPG, CDC42EP1, CDC42EP4, CDC42SE1, CDC45, CDC50A, CDC5L, CDC7, CDC73,
CDCA2, CDCA3, CDCA4, CDCA5, CDCA7, CDCA8, CDCP1, CDH15, CDH17, CDH24, CDHR1, CDIN1, CDIPT, CDK11A, CDK12, CDK13, CDK17, CDK2AP1, CDK2AP2, CDK3, CDK5, CDK5R1, CDK5RAP1, CDK5RAP2, CDK5RAP3,
CDK7, CDK8, CDK9, CDKL3, CDKN1A, CDKN1B, CDKN1C, CDKN2A, CDKN2AIP, CDKN2C, CDKN2D, CDKN3, CDNF, CDPF1, CDS1, CDS2, CDT1, CEACAM19, CEACAM5, CEACAM7, CEBPA, CEBPD, CEBPE, CEBPG, CEBPZ,
CEBPZOS, CELF1, CELSR2, CELSR3, CEMP1, CENATAC, CENPA, CENPBD1P, CENPF, CENPH, CENPI, CENPK, CENPL, CENPM, CENPN, CENPO, CENPP, CENPQ, CENPS, CENPS-CORT, CENPT, CENPU, CENPV, CEP104, CEP120,
CEP131, CEP135, CEP162, CEP170, CEP192, CEP20, CEP250, CEP290, CEP295, CEP350, CEP41, CEP43, CEP44, CEP55, CEP57L1, CEP63, CEP68, CEP70, CEP76, CEP83, CEP85, CEP85L, CEP95, CERCAM, CERK,
CERS1, CERS2, CERS5, CERS6, CERT1, CES2, CES3, CES4A, CETN1, CETN3, CFAP144, CFAP184, CFAP20, CFAP210, CFAP298, CFAP298-TCP10L, CFAP410, CFAP418, CFAP45, CFAP57, CFAP61, CFAP68, CFAP96, CFAP97, CFAP97D1,
CFAP99, CFDP1, CFLAR, CFP, CGGBP1, CHAC1, CHAC2, CHAF1A, CHAMP1, CHCHD1, CHCHD10, CHCHD2, CHCHD3, CHCHD4, CHCHD5, CHCHD6, CHCT1, CHD1, CHD1L, CHD2, CHD4, CHD6, CHD8, CHD9, CHEK1,
CHERP, CHFR, CHGB, CHI3L2, CHIC2, CHID1, CHKA, CHKB-CPT1B, CHLSN, CHMP1A, CHMP1B, CHMP2A, CHMP3, CHMP4A, CHMP4B, CHMP4C, CHMP5, CHMP6, CHN2, CHP1, CHPF, CHPF2, CHPT1, CHRAC1, CHRD,
CHRM1, CHRNA7, CHRNB1, CHRNB2, CHRNE, CHST10, CHST12, CHST2, CHST3, CHSY3, CHTF18, CHTOP, CHUK, CIAO1, CIAO2B, CIAO3, CIB1, CIB2, CIBAR2, CIC, CILK1, CILP, CIMAP1C, CIMIP2C, CIMIP5,
CIP2A, CIPC, CIRBP, CIRSR, CISD2, CISD3, CIT, CITED2, CITED4, CIZ1, CKAP2, CKAP5, CKB, CKLF, CKLF-CMTM1, CKM, CKS2, CLASP1, CLASP2, CLASRP, CLCC1, CLCF1, CLCN2, CLCN3, CLCN6,
CLCN7, CLCNKA, CLDN12, CLDN23, CLDN5, CLDN6, CLEC11A, CLEC16A, CLEC20A, CLEC2L, CLEC4M, CLHC1, CLIC1, CLIC3, CLIC4, CLIP1, CLIP2, CLK1, CLK2, CLK3, CLN3, CLN5, CLN6, CLN8, CLNS1A,
CLP1, CLPB, CLPP, CLPS, CLPTM1, CLPTM1L, CLPX, CLSPN, CLSTN3, CLTA, CLTB, CLTC, CLTCL1, CLU, CLUH, CLVS1, CLYBL, CMBL, CMC2, CMC4, CMKLR1, CMPK1, CMPK2, CMSS1, CMTM3,
CMTR1, CNBD2, CNBP, CNDP2, CNEP1R1, CNGA1, CNIH1, CNIH4, CNN1, CNNM2, CNNM3, CNNM4, CNOT1, CNOT10, CNOT12, CNOT2, CNOT4, CNOT6, CNOT6L, CNOT7, CNOT8, CNOT9, CNP, CNPPD1, CNPY2,
CNPY3, CNPY4, CNTNAP1, CNTNAP2, CNTRL, COA4, COA5, COA6, COA7, COA8, COBLL1, COCH, COG2, COG3, COG4, COG5, COG7, COG8, COIL, COL16A1, COL17A1, COL23A1, COL4A2, COL6A1, COL9A2,
COLGALT1, COLGALT2, COMMD1, COMMD10, COMMD2, COMMD4, COMMD6, COMMD7, COMMD9, COMT, COMTD1, COP1, COPA, COPB2, COPE, COPG1, COPG2, COPS2, COPS3, COPS4, COPS5, COPS6, COPS7A, COPZ1, COQ10A,
COQ10B, COQ4, COQ5, COQ7, COQ8A, COQ8B, COQ9, CORO1A, CORO1C, CORO2A, CORO7, COX10, COX11, COX14, COX15, COX16, COX17, COX18, COX20, COX4I1, COX5A, COX5B, COX7A2, COX7B, COX7C,
COX8A, COXFA4, COXFA4L2, COXFA4L3, CPA4, CPAP, CPD, CPEB2, CPEB3, CPEB4, CPLANE2, CPNE1, CPNE2, CPNE7, CPOX, CPQ, CPSF1, CPSF2, CPSF3, CPSF4, CPSF6, CPSF7, CPTP, CPXM1, CRABP2,
CRACD, CRACR2B, CRADD, CRAMP1, CRAT, CRB2, CRBN, CREB1, CREB3L1, CREB3L2, CREB3L3, CREB3L4, CREBBP, CREBL2, CREG1, CRELD1, CREM, CRIP1, CRIP3, CRIPAK, CRIPT, CRISPLD2, CRKL, CRLF3, CRLS1,
CRPPA, CRTAP, CRTC1, CRTC2, CRTC3, CRY1, CRY2, CRYBB1, CRYBG1, CRYBG2, CRYM, CRYZ, CS, CSAD, CSF1, CSF1R, CSF2, CSF3, CSGALNACT2, CSNK1A1, CSNK1D, CSNK1E, CSNK1G1, CSNK1G2, CSNK1G3,
CSNK2A1, CSNK2B, CSPG4, CSPP1, CSRNP2, CSRP1, CSRP2, CSTF1, CSTF2, CSTF2T, CSTF3, CSTPP1, CTBP1, CTBP2, CTC1, CTCF, CTDNEP1, CTDP1, CTDSP1, CTDSPL, CTDSPL2, CTF1, CTH, CTIF, CTNNA1,
CTNNB1, CTNNBIP1, CTNNBL1, CTPS1, CTSA, CTSC, CTSF, CTSV, CTSZ, CTTN, CTTNBP2NL, CTU1, CTU2, CTXN1, CUEDC1, CUEDC2, CUL1, CUL2, CUL3, CUL4A, CUL5, CUL7, CUL9, CUTA, CUTC,
CUX1, CWC22, CWC25, CWC27, CXCL1, CXCL2, CXCL3, CXCR6, CXorf65, CXXC1, CXXC5, CYB561, CYB561A3, CYB561D1, CYB561D2, CYB5B, CYB5D1, CYB5D2, CYB5R1, CYB5R4, CYB5R5, CYBA, CYBRD1, CYCS, CYFIP1,
CYGB, CYP11A1, CYP1B1, CYP20A1, CYP26A1, CYP2R1, CYP2S1, CYP39A1, CYP46A1, CYP4F22, CYP4V2, CYREN, CYRIA, CYSRT1, CYTH1, CYTH3, CZIB, DAAM1, DACT3, DAD1, DAGLA, DAGLB, DALRD3, DAND5, DAO,
DAP, DAP3, DAPK2, DAPP1, DARS1, DARS2, DAXX, DAZAP1, DBF4, DBF4B, DBI, DBNL, DBP, DBR1, DCAF10, DCAF11, DCAF12, DCAF13, DCAF16, DCAF17, DCAF4, DCAF5, DCAF6, DCAF7, DCAF8,
DCAKD, DCBLD2, DCK, DCLRE1A, DCLRE1B, DCLRE1C, DCP1A, DCP1B, DCP2, DCPH1, DCPS, DCTD, DCTN1, DCTN3, DCTN4, DCTN5, DCTN6, DCTPP1, DCUN1D3, DCUN1D4, DCUN1D5, DCXR, DDA1, DDB1, DDI2,
DDIT3, DDIT4, DDOST, DDR1, DDR2, DDRGK1, DDX1, DDX10, DDX11, DDX17, DDX18, DDX19A, DDX19B, DDX20, DDX21, DDX23, DDX28, DDX31, DDX39A, DDX39B, DDX3X, DDX41, DDX42, DDX46, DDX47,
DDX49, DDX5, DDX50, DDX51, DDX54, DDX55, DDX56, DDX59, DDX6, DDX60, DEAF1, DECR1, DEDD, DEDD2, DEF6, DEFB123, DEK, DELE1, DENND1A, DENND1B, DENND2A, DENND2B, DENND4A, DENND5B, DENND6A,
DENND6B, DENR, DEPDC1, DEPDC1B, DEPDC5, DEPP1, DERA, DERL1, DERL2, DERL3, DESI1, DESI2, DET1, DEXI, DFFA, DFFB, DGAT1, DGAT2, DGCR2, DGCR6L, DGCR8, DGKA, DGKH, DGKQ, DGUOK,
DHCR24, DHCR7, DHDDS, DHDH, DHFR, DHFR2, DHPS, DHRS11, DHRS12, DHRS13, DHRS3, DHRS7, DHRSX, DHTKD1, DHX15, DHX16, DHX29, DHX30, DHX33, DHX34, DHX35, DHX36, DHX38, DHX40, DHX57,
DHX58, DHX8, DIABLO, DIAPH1, DIAPH3, DICER1, DIDO1, DIMT1, DIO1, DIP2A, DIP2B, DIPK1B, DIPK2A, DIRAS1, DIS3L, DIS3L2, DISP2, DISP3, DIXDC1, DKC1, DLAT, DLD, DLEC1, DLG1, DLG2,
DLG4, DLG5, DLL1, DLL3, DLST, DLX1, DLX3, DLX4, DMAC2L, DMAP1, DMGDH, DMRTC2, DMTF1, DMXL2, DNA2, DNAAF1, DNAAF10, DNAAF11, DNAAF19, DNAAF2, DNAAF5, DNAAF6, DNAH2, DNAH3, DNAH7,
DNAI1, DNAI4, DNAI7, DNAJA1, DNAJA2, DNAJA3, DNAJB1, DNAJB11, DNAJB12, DNAJB14, DNAJB2, DNAJB4, DNAJB5, DNAJB9, DNAJC1, DNAJC10, DNAJC11, DNAJC13, DNAJC16, DNAJC17, DNAJC19, DNAJC2, DNAJC22, DNAJC25, DNAJC25-GNG10,
DNAJC27, DNAJC28, DNAJC3, DNAJC30, DNAJC7, DNAJC8, DNAL1, DNASE1, DNASE1L1, DNASE1L3, DNASE2, DNLZ, DNM1, DNM1L, DNMBP, DNMT1, DNMT3A, DNMT3B, DNPH1, DNTTIP1, DNTTIP2, DOCK11, DOCK2, DOCK4, DOCK7,
DOCK8, DOCK9, DOHH, DOLK, DOLPP1, DONSON, DOP1A, DOP1B, DOT1L, DPAGT1, DPF1, DPH2, DPH3, DPH5, DPH6, DPH7, DPM1, DPM2, DPM3, DPP3, DPP7, DPP8, DPP9, DPY19L3, DPY19L4,
DPY30, DPYSL2, DR1, DRAM1, DRAM2, DRAP1, DRAXIN, DRC1, DRC10, DRC3, DRC9, DRG1, DRG2, DROSHA, DSC2, DSCC1, DSCR4, DSCR8, DSE, DSG2, DSN1, DSTYK, DTD1, DTD2, DTL,
DTWD1, DTWD2, DTX3L, DTX4, DTYMK, DUOX1, DUS1L, DUS2, DUS3L, DUS4L, DUSP1, DUSP12, DUSP13B, DUSP14, DUSP18, DUSP19, DUSP21, DUSP23, DUSP26, DUSP28, DUSP5, DUSP6, DUSP7, DUSP9, DUT,
DVL1, DVL2, DVL3, DXO, DYNAP, DYNC1H1, DYNC1I1, DYNC1I2, DYNC1LI1, DYNC1LI2, DYNC2H1, DYNC2I1, DYNC2I2, DYNLL1, DYNLL2, DYNLRB1, DYNLT1, DYNLT2, DYNLT3, DYNLT4, DYRK1A, DYRK1B, DYRK2, DYRK3, DYRK4,
DYSF, DZANK1, DZIP3, E2F1, E2F3, E2F6, EAF1, EAF2, EAPP, EARS2, EBAG9, EBNA1BP2, EBP, ECE1, ECE2, ECH1, ECHDC1, ECHDC2, ECHDC3, ECI1, ECM1, ECSIT, ECT2, EDC3, EDEM1,
EDEM2, EDEM3, EDN2, EEA1, EED, EEF1A1, EEF1AKMT1, EEF1AKMT2, EEF1AKMT3, EEF1AKMT4, EEF1AKMT4-ECE2, EEF1D, EEF1G, EEF2, EEF2K, EEIG1, EEPD1, EFCAB11, EFCAB12, EFCAB14, EFCAB7, EFHB, EFHC1, EFHC2, EFHD1,
EFHD2, EFL1, EFNA1, EFNA2, EFNA3, EFNA4, EFNA5, EFNB2, EFR3A, EFR3B, EFTUD2, EGF, EGFL8, EGLN2, EGLN3, EGR1, EGR3, EHBP1L1, EHD1, EHD4, EHMT1, EHMT2, EI24, EID1, EID2B,
EIF1AD, EIF1AX, EIF1B, EIF2A, EIF2AK1, EIF2AK2, EIF2AK3, EIF2AK4, EIF2B1, EIF2B2, EIF2B3, EIF2B4, EIF2B5, EIF2D, EIF2S2, EIF3A, EIF3B, EIF3D, EIF3E, EIF3G, EIF3H, EIF3I, EIF3J, EIF3K, EIF3M,
EIF4A2, EIF4A3, EIF4E, EIF4E2, EIF4EBP1, EIF4EBP2, EIF4EBP3, EIF4ENIF1, EIF4G2, EIF4G3, EIF4H, EIF5, EIF5A, EIF5A2, EIF5B, EIF6, EIPR1, ELAC2, ELANE, ELAPOR1, ELAPOR2, ELAVL1, ELAVL3, ELF1, ELF2,
ELF3, ELF5, ELK1, ELK3, ELK4, ELL, ELL2, ELL3, ELMO3, ELMOD2, ELMOD3, ELOA, ELOB, ELOC, ELOF1, ELOVL1, ELOVL3, ELOVL5, ELOVL7, ELP1, ELP2, ELP3, ELP4, ELP6, EMC1,
EMC10, EMC2, EMC3, EMC4, EMC6, EMC7, EMC8, EMC9, EMD, EME1, EME2, EMG1, EMID1, EMILIN2, EML2, EML4, EML6, EMP2, EMP3, EMSY, EN2, ENC1, ENDOD1, ENDOG, ENDOV,
ENG, ENKUR, ENO1, ENO3, ENOPH1, ENOSF1, ENOX2, ENPP3, ENSA, ENTPD3, ENTPD4, ENTPD5, ENTPD6, ENTPD7, ENTR1, ENTREP3, ENY2, EOGT, EOLA1, EP300, EPAS1, EPB41, EPB41L2, EPB41L4A, EPB41L4B,
EPB41L5, EPC1, EPC2, EPCAM, EPG5, EPHA1, EPHA10, EPHA8, EPHB3, EPHB4, EPHB6, EPHX2, EPM2AIP1, EPN1, EPN3, EPPK1, EPRS1, EPS15, EPS15L1, EPS8L1, EPS8L3, EPX, ERAL1, ERAP1, ERAP2,
ERBB2, ERBIN, ERC1, ERCC1, ERCC2, ERCC4, ERCC5, ERCC6, ERCC6L, ERCC6L2, ERCC8, EREG, ERFL, ERG28, ERGIC2, ERH, ERI1, ERI2, ERLEC1, ERLN, ERMAP, ERMARD, ERN1, ERP29, ERP44,
ERVFRD-1, ERVK3-1, ESAM, ESCO1, ESD, ESF1, ESPL1, ESR2, ESRRA, ESS2, ESYT1, ESYT2, ETF1, ETFA, ETFBKMT, ETFDH, ETFRF1, ETHE1, ETNK1, ETS1, ETS2, ETV1, ETV2, ETV3, EVA1B,
EVI5, EVPL, EWSR1, EXD1, EXD2, EXD3, EXO1, EXOC2, EXOC3, EXOC3L2, EXOC3L4, EXOC4, EXOC5, EXOC7, EXOG, EXOSC1, EXOSC10, EXOSC4, EXOSC5, EXOSC6, EXOSC8, EXOSC9, EXTL2, EYA3, EZH1,
EZH2, EZR, F12, F13B, F2R, F2RL1, F2RL3, F3, F8, FAABTP, FAAP100, FAAP20, FADS2, FADS3, FAF1, FAF2, FAHD1, FAHD2A, FAM110A, FAM111A, FAM114A2, FAM117B, FAM120AOS, FAM124B, FAM131A,
FAM133B, FAM13A, FAM149B1, FAM156A, FAM161B, FAM162A, FAM162B, FAM168A, FAM168B, FAM174A, FAM174B, FAM174C, FAM181B, FAM184A, FAM187A, FAM193A, FAM193B, FAM199X, FAM20B, FAM219B, FAM220A, FAM222B, FAM227A, FAM227B, FAM228B,
FAM229A, FAM229B, FAM241B, FAM24B, FAM32A, FAM3C, FAM43A, FAM47E, FAM53A, FAM53C, FAM76A, FAM76B, FAM78A, FAM81A, FAM89B, FAM8A1, FANCA, FANCB, FANCC, FANCD2, FANCI, FANCM, FAR1, FARP2, FARS2,
FARSA, FARSB, FAS, FASN, FASTK, FASTKD1, FASTKD2, FASTKD3, FASTKD4, FASTKD5, FAT1, FAU, FAXDC2, FBF1, FBH1, FBL, FBLIM1, FBLN2, FBRS, FBXL12, FBXL13, FBXL14, FBXL15, FBXL16, FBXL17,
FBXL18, FBXL19, FBXL22, FBXL5, FBXL6, FBXL8, FBXL9P, FBXO11, FBXO15, FBXO17, FBXO21, FBXO22, FBXO24, FBXO27, FBXO28, FBXO30, FBXO31, FBXO32, FBXO33, FBXO36, FBXO38, FBXO4, FBXO41, FBXO42, FBXO44,
FBXO45, FBXO46, FBXO5, FBXO7, FBXW11, FBXW4, FBXW5, FBXW7, FBXW8, FCAMR, FCF1, FCGR2A, FCHO1, FCHO2, FCHSD2, FCMR, FCRLA, FCSK, FDFT1, FDPS, FDX1, FDX2, FDXACB1, FDXR, FECH,
FEM1A, FEM1B, FEM1C, FEN1, FERMT1, FERMT3, FERRY3, FGD2, FGD4, FGD6, FGF17, FGF18, FGF2, FGF21, FGF5, FGFBP3, FGFR1, FGFR1OP2, FGFR4, FGGY, FH, FHAD1, FHDC1, FHIP1A, FHIP1B,
FHL2, FHL3, FHOD1, FIBCD1, FIBP, FIG4, FIGNL1, FIMP1, FIS1, FITM2, FIZ1, FKBP14, FKBP15, FKBP2, FKBP4, FKBP5, FKBP7, FKBP8, FKBP9, FKBPL, FLAD1, FLCN, FLII, FLNA, FLNC,
FLOT1, FLOT2, FLT3LG, FLVCR1, FLVCR2, FLYWCH1, FMC1, FMN1, FN3K, FNBP1, FNBP1L, FNBP4, FNDC10, FNDC3A, FNDC4, FNIP1, FNIP2, FNTB, FOLR3, FOS, FOSB, FOSL1, FOSL2, FOXA1, FOXA2,
FOXA3, FOXC1, FOXD1, FOXD3, FOXE3, FOXH1, FOXK1, FOXK2, FOXL2, FOXL2NB, FOXM1, FOXN2, FOXN3, FOXO3, FOXO6, FOXP1, FOXP2, FOXP4, FOXQ1, FOXRED1, FOXRED2, FPGT, FRA10AC1, FRAT1, FRMD8,
FRS2, FRS3, FSAF1, FSCN1, FSIP1, FSTL3, FTCD, FTH1, FTL, FTO, FTSJ1, FTSJ3, FUBP1, FUCA1, FUCA2, FUOM, FUS, FUT1, FUT4, FUZ, FXYD3, FXYD7, FYCO1, FYRD1, FYTTD1,
FZD1, FZD2, FZD3, FZD4, FZD5, FZD7, FZR1, G0S2, G2E3, G3BP1, G3BP2, G6PC3, G6PD, GAA, GAB2, GAB3, GABARAP, GABARAPL1, GABPA, GABPB1, GABPB2, GADD45A, GADD45B, GADD45GIP1, GAK,
GAL3ST3, GAL3ST4, GALC, GALK2, GALM, GALNS, GALNT1, GALNT10, GALNT11, GALNT12, GALNT4, GALNT5, GALNT6, GALNT7, GALR2, GALT, GAN, GANAB, GANC, GAPDH, GAPVD1, GAR1, GAREM2, GARIN1B, GARIN5A,
GARS1, GAS2, GAS2L1, GAS2L3, GATA1, GATA2, GATA3, GATA5, GATA6, GATAD1, GATAD2A, GATAD2B, GATB, GATC, GATD1, GATM, GBA1, GBE1, GBGT1, GCAT, GCC2, GCFC2, GCH1, GCHFR, GCK,
GCKR, GCLM, GCN1, GCNT3, GCSH, GDA, GDF1, GDF15, GDF5, GDF9, GDI1, GDPD5, GDPGP1, GEMIN2, GEMIN5, GEMIN6, GEMIN7, GEMIN8, GEN1, GET1, GET4, GFER, GFM1, GFM2, GFOD2,
GFPT1, GFPT2, GFUS, GFY, GGA1, GGA3, GGCT, GGCX, GGH, GGNBP2, GGPS1, GGT6, GGT7, GHITM, GHRL, GHSR, GID4, GID8, GIMAP8, GIN1, GIPC1, GIPC2, GIPR, GIT2, GJB3,
GK, GK5, GLA, GLB1, GLB1L, GLG1, GLI1, GLI4, GLIPR1L2, GLIS2, GLO1, GLOD4, GLRX, GLRX2, GLRX5, GLS2, GLT8D1, GLT8D2, GLUD1, GLUL, GLYCTK, GLYR1, GMCL1, GMEB1, GMEB2,
GMNN, GMPPA, GMPPB, GMPR, GNA13, GNAI3, GNAT2, GNAZ, GNB1, GNB1L, GNB2, GNB4, GNG10, GNG3, GNG4, GNG8, GNL1, GNL3L, GNPAT, GNPDA1, GNPDA2, GNPTG, GNS, GOLGA2, GOLGA3,
GOLGA4, GOLGA5, GOLGB1, GOLIM4, GOLM2, GOLPH3, GOLT1A, GOLT1B, GON4L, GON7, GOPC, GORAB, GOSR2, GOT1, GOT2, GP1BB, GP6, GPA33, GPANK1, GPAT3, GPATCH11, GPATCH3, GPATCH4, GPATCH8, GPBP1L1,
GPC2, GPCPD1, GPHN, GPI, GPKOW, GPLD1, GPN3, GPR107, GPR108, GPR137, GPR137C, GPR146, GPR148, GPR160, GPR17, GPR176, GPR183, GPR3, GPR32, GPR35, GPR37, GPR62, GPR63, GPR68, GPRC5A

Transcription factor: ID3 (inhibitor of DNA binding 3)
